Organism: Rattus norvegicus
Source: Gene Ontology annotations
Aspect: biological process
Evidence codes: ISO sequence orthology

Genes annotated directly (2):
- Prcd (photoreceptor disc component): acts upstream of or within, ISO
- Enpp1 (ectonucleotide pyrophosphatase/phosphodiesterase 1): involved in, ISO

GO term: microglial cell migration
The orderly movement of a microglial cell from one site to another.
Identifier: GO:1904124
Parent terms: is a glial cell migration; is a macrophage migration
